Organism: Homo sapiens
Source: HGNC gene groups

Members (4):
CAVIN1, CAVIN2, CAVIN3, CAVIN4

Gene group: Cavins (CAVIN)
Caveolae are specialized plasma membrane domains that form flask-shaped invaginations. They are involved in cell signalling and transport and have been shown to critically regulate metabolism and vascular permeability and blood pressure. The organization and functions of caveolae are mediated by coat proteins called caveolins (Caveolin1-3) and cavins (Cavin1-4). References: PMID:15242332, PMID:16236245, PMID:18191225, PMID:19262564.
Identifier: HGNC group 1326
